Coccidioides posadasii: curated Gene Ontology annotations
Source: UniProt-GOA
Evidence codes: EXP inferred from experiment

adhesion of symbiont to host via host extracellular matrix (biological process, GO:0141018)
- SOWgp82 (Spherule outer wall glycoprotein): involved in, EXP PMID:12065484
